Organism: Pseudomonas aeruginosa PAO1
Source: Gene Ontology annotations
Aspect: biological process
Evidence codes: IBA biological aspect of ancestor; IEA electronic annotation; ISS sequence or structural similarity

Genes annotated directly (7):
- PA0848 (alkyl hydroperoxide reductase): involved in, IBA; IEA
- azoR1 (FMN-dependent NADH-azoreductase AzoR): involved in, IBA
- katE (catalase HPII): involved in, IEA; IBA
- azoR3 (FMN-dependent NADH-azoreductase): involved in, IBA
- acnA (aconitate hydratase): involved in, ISS PMID:12486059
- PA3529 (peroxidase): involved in, IBA; IEA
- ahpC (alkyl hydroperoxide reductase): involved in, IEA; IBA

Genes annotated directly: involved in, IEA (11):
- PA0838 (glutathione peroxidase)
- PA1287 (glutathione peroxidase)
- ohr (organic hydroperoxide resistance protein)
- PA2827 (methionine sulfoxide reductase B)
- katB (catalase)
- katA (catalase)
- osmC (osmotically inducible protein OsmC)
- PA2826 (glutathione peroxidase)
- PA1940 (hypothetical protein)
- soxR (redox-sensitive transcriptional activator SoxR)
- msrA (peptide methionine sulfoxide reductase)

Further genes annotated to more specific terms (17):
- ahpF (alkyl hydroperoxide reductase)
- bcp (bacterioferritin comigratory protein)
- cysD (sulfate adenylyltransferase subunit 2)
- grx (glutaredoxin)
- PA0327 (hypothetical protein)
- PA1204 (NAD(P)H-dependent FMN reductase)
- PA2575 (hypothetical protein)
- PA2580 (hypothetical protein)
- PA3539 (hypothetical protein)
- PA5148 (hypothetical protein)
- recG (ATP-dependent DNA helicase RecG)
- sodA
- sodB (superoxide dismutase)
- tpx (2-Cys peroxiredoxin)
- trxB1 (thioredoxin reductase)
- trxB2 (thioredoxin reductase)
- wrbA (NAD(P)H dehydrogenase)

GO term: response to oxidative stress
Any process that results in a change in state or activity of a cell or an organism (in terms of movement, secretion, enzyme production, gene expression, etc.) as a result of oxidative stress, a state often resulting from exposure to high levels of reactive oxygen species, e.g. superoxide anions, hydrogen peroxide (H2O2), and hydroxyl radicals.
Identifier: GO:0006979
Parent terms: is a response to stress
Child terms with annotated genes: response to reactive oxygen species (11); response to hydroperoxide (1); cellular response to oxidative stress (20)
